numbers
Homo sapiens, Harmonizome dataset GeneRIF Biological Term Annotations

Set type: biological term
Association: gene-biological term associations from literature-supported statements describing functions of genes
Measurement: association by literature curation

Genes (290):
DEFA1, GAP43, P2RX7, IFNG, IL21, ID1, CASP1, YBX1, TNF, BMP4, PEG3, C9orf72, SMN1, TRA, P2RY1, MAPKAP1, APC, IL2RA, BCL11A, MIR223, MYCN, IFN1@, ITGA4, EZH2, IL7R,
P2RY2, S100B, F3, TNFRSF9, GBA1, CCR2, KCNA2, PBOV1, TNFSF13B, MMACHC, CXCR3, PANX2, PDLIM7, CYP19A1, GSTM1, MYC, TERC, DAB2, CXCL12, SLC19A1, KRAS, TLR4, CDKN2A, P2RX5, BDNF,
WT1, IL22, PYCARD, THY1, SOS1, GAB3, BACE2, POSTN, MALT1, SLC2A3, AR, GRM6, CHI3L1, ERBB3, IGF1R, BMP5, PTPN6, HIF1A, PGRMC1, GNE, CXCR1, FOXP3, CD24, ALG2, ITGA2,
FABP4, CASR, XRCC1, XPO1, BAX, EMSY, TLR2, BIRC3, ICOS, IL13, IL12B, CD34, KCNA3, TNFRSF13B, HMGB1, GUCY2D, ABCA1, DEFB1, THOC7, VCAN, KIT, GABPA, FTMT, RET, CSF2,
SMN2, IL32, CHFR, CCND1, FGG, CD99, BIRC2, CGB3, PRF1, KDR, ETV6, LEP, DEFB103A, AURKB, CX3CR1, APP, MAP3K11, NEDD9, FAM86B2, CD207, JAK2, NGFR, SSTR2, TLE5, ITGA11,
FCGR1A, HBA2, VEGFA, CD27, FASLG, AREG, IL18, STT3A, IL6, CD38, PANX1, HLA-DMB, CGA, TP53, DEFA3, SERPINA1, CD14, EBI3, CR2, E2F1, BMP6, KLRC2, NOS2, LTBP1, IFNA1,
BMP2, BRCA1, CD4, H2AX, CHD7, INHBA, CLEC4C, CD44, TFF3, USP17L2, DEFB4A, RHOJ, PSMD4, CCL4L2, CASP3, CBX1, MUC7, NLRP1, TRB, IL1A, NPM1, NUP155, KIR3DS1, PROM1, CD8B,
CFTR, S100A8, F13A1, TNFSF9, ERBB4, ITLN1, TP63, TNFAIP3, ITGB2, IL15, GSTT1, JAM3, PTGS2, SNCA, IL10, CCR4, BCL2L1, MCM6, PEX5, MSI1, HPGDS, RELN, CALCA, ATXN3, KIR3DL1,
FMR1, SMAD4, ENTPD1, SLC6A4, TGFB1, KLRG1, FLT3LG, MAPT, POTEB, MEF2C, ENO1, ITGA2B, NIBAN1, F10, STAT3, NLRP12, IGES, C4A, IL5, ERBB2, DEFB104A, ITGB3, OLIG2, APOA1, CR1,
IL2, IL9, BRCA2, HCAR2, HTT, RAB11A, PDCD1, PTTG1, SUZ12, MXD3, GREM1, PIN1, GALT, RUNX2, C4B, PSEN1, NFATC1, HLA-DRB1, SLC2A1, PDGFRA, RPA1, MLANA, CCND2, CXCL1, F9,
AMH, DEFA1A3, PMP22, PI3, NUMA1, WWOX, CDH1, CD68, GLI1, EGFR, MLH1, CCN3, IL4, CD1D, MMP2, DPF2, ERCC2, BMP7, CD163, AQP5, DLL1, CCR5, TNFRSF13C, CXCR4, PCBP2,
FGF2, ESR1, CCL4L1, PTGS1, GRK1, THPO, TSLP, IRF8, TNFRSF8, NRG1, F8, ORM2, HSPB1, THOC5, FCGR2B
